Organism: Homo sapiens
Source: DSigDB
Evidence: PubChem bioassay activity

Targets (3):
- MITF (melanocyte inducing transcription factor)
- STK33 (serine/threonine kinase 33)
- TDP1 (tyrosyl-DNA phosphodiesterase 1): Potency 11.4968 uM; Potency 18.2213 uM

Compound: NIGULDIPINE
